GO term: broken chromosome clustering
Species: Gallus gallus
Database: Gene Ontology annotations
Description: The process of bringing together chromosomes fragments resulting from DNA damage. Broken chromosome tethering during mitosis ensures clustered segregation of the fragments to a single daughter cell nucleus, facilitating re-ligation with limited chromosome scattering and loss and enhancing genome integrity.
Identifier: GO:0141112
Parent terms: is a chromosome organization; part of DNA damage response
Aspect: biological process
Evidence codes: IEA electronic annotation

Genes annotated directly (2):
- CIP2A (cellular inhibitor of PP2A): involved in, IEA
- TOPBP1 (topoisomerase (DNA) II binding protein 1): involved in, IEA
